Relations of Homo sapiens FGF5 in MSigDB transcription factor motif sets, through Pathway Commons

FGF5 has its expression controlled by HSF2; MAZ; PAX5; PBX1; SP1; TBP; TCF3; ZEB1.